Organism: Mus musculus
Source: Alliance of Genome Resources disease annotations
Evidence codes: IEA electronic annotation

Associated genes (14):
- Ccr2 (C-C motif chemokine receptor 2): marker via orthology, IEA based on CCR2 (Hsa)
- Eln (elastin): implicated via orthology, IEA based on ELN (Hsa)
- Stat4 (signal transducer and activator of transcription 4): implicated via orthology, IEA based on STAT4 (Hsa)
- Mmp9 (matrix metallopeptidase 9): marker via orthology, IEA based on MMP9 (Hsa)
- Cx3cl1 (C-X3-C motif chemokine ligand 1): marker via orthology, IEA based on CX3CL1 (Hsa)
- Tnfrsf1a (tumor necrosis factor receptor superfamily, member 1a): marker via orthology, IEA based on TNFRSF1A (Hsa)
- Tnfrsf1b (tumor necrosis factor receptor superfamily, member 1b): marker via orthology, IEA based on TNFRSF1B (Hsa)
- Robo1 (roundabout guidance receptor 1): marker via orthology, IEA based on ROBO1 (Hsa)
- Hgf (hepatocyte growth factor): marker via orthology, IEA based on HGF (Hsa)
- Pms1 (PMS1 homolog 1, mismatch repair system component): implicated via orthology, IEA based on PMS1 (Hsa)
- Ifng (interferon gamma): marker via orthology, IEA based on IFNG (Hsa)
- Il4 (interleukin 4): marker via orthology, IEA based on IL4 (Hsa)
- Slit2 (slit guidance ligand 2): marker via orthology, IEA based on SLIT2 (Hsa)
- Il18 (interleukin 18): marker via orthology, IEA based on IL18 (Hsa)

Further genes annotated to more specific terms (40):
- Angptl2 (angiopoietin-like 2)
- Mbl2 (mannose-binding lectin (protein C) 2)
- Fas (Fas cell surface death receptor)
- Thbd (thrombomodulin)
- H2-Aa (histocompatibility 2, class II antigen A, alpha)
- Gstm2 (glutathione S-transferase, mu 2)
- Tlr2 (toll-like receptor 2)
- H2-K1 (histocompatibility 2, K1, K region)
- Gstm6 (glutathione S-transferase, mu 6)
- H2-Q7 (histocompatibility 2, Q region locus 7)
- Tnf (tumor necrosis factor)
- Gstm1 (glutathione S-transferase, mu 1)
- H2-M10.1 (histocompatibility 2, M region locus 10.1)
- H2-Q8 (histocompatibility 2, Q region locus 8)
- Vdr (vitamin D (1,25-dihydroxyvitamin D3) receptor)
- Tlr4 (toll-like receptor 4)
- H2-M3 (histocompatibility 2, M region locus 3)
- H2-Q2 (histocompatibility 2, Q region locus 2)
- Cd36 (CD36 molecule)
- H2-T23 (histocompatibility 2, T region locus 23)
- Cd40 (CD40 antigen)
- Cfb (complement factor B)
- Gstm3 (glutathione S-transferase, mu 3)
- Aars1 (alanyl-tRNA synthetase 1)
- H2-M10.4 (histocompatibility 2, M region locus 10.4)
- H2-L (histocompatibility 2, D region locus L)
- Tlr9 (toll-like receptor 9)
- H2-Q6 (histocompatibility 2, Q region locus 6)
- H2-M2 (histocompatibility 2, M region locus 2)
- C3 (complement component 3)
- Havcr2 (hepatitis A virus cellular receptor 2)
- Otulin (OTU deubiquitinase with linear linkage specificity)
- Lta (lymphotoxin A)
- H2-Q4 (histocompatibility 2, Q region locus 4)
- H2-Q1 (histocompatibility 2, Q region locus 1)
- H2-D1 (histocompatibility 2, D region locus 1)
- Aars2 (alanyl-tRNA synthetase 2, mitochondrial)
- Cd40lg (CD40 ligand)
- H2-Q10 (histocompatibility 2, Q region locus 10)
- H2-M10.2 (histocompatibility 2, M region locus 10.2)

Disease: polymyositis
A myositis that is characterized by muscle weakness affecting both sides of your body.
Identifier: DOID:0080745
Synonyms: idiopathic polymyositis; Multiple Myositis; Myositides, Multiple; polymyositides; polymyositis ossificans
Parent terms: is a autoimmune disease of musculoskeletal system; is a primary immunodeficiency disease; is a myositis
Child terms with annotated genes: dermatomyositis (51)
